Organism: Homo sapiens
Source: Enrichr library Elsevier Pathway Collection
Set type: genes taking part in a curated pathway
Resource: http://www.transgene.ru/disease-pathways/

Genes (11):
- ADGRV1 (adhesion G protein-coupled receptor V1)
- CDH23 (cadherin related 23)
- MYO7A (myosin VIIA)
- MYRIP (myosin VIIA and Rab interacting protein)
- PCDH15 (protocadherin related 15)
- PDE4DIP (phosphodiesterase 4D interacting protein)
- RAB27A (RAB27A, member RAS oncogene family)
- RHO (rhodopsin)
- USH1C (USH1 protein network component harmonin)
- USH1G (USH1 protein network component sans)
- WHRN (whirlin)

Gene set: Proteins Mutated in Photoreceptor and Retinal Pigment Epithelial Cell
